Organism: Mus musculus
Source: miEAA, GO Annotations indirect mature

microRNAs (19):
- mmu-let-7b-5p
- mmu-miR-15a-5p
- mmu-miR-181a-5p
- mmu-miR-181b-5p
- mmu-miR-181c-5p
- mmu-miR-181d-5p
- mmu-miR-190a-5p
- mmu-miR-1958
- mmu-miR-199a-3p
- mmu-miR-199b-3p
- mmu-miR-24-3p
- mmu-miR-26a-5p
- mmu-miR-324-3p
- mmu-miR-343
- mmu-miR-3473c
- mmu-miR-466f-3p
- mmu-miR-541-5p
- mmu-miR-758-3p
- mmu-miR-7b-5p

microRNA set: basolateral protein secretion (GO:0110010)
